# CPA3

Organism: Homo sapiens
Source: miEAA, miRTarBase mature

microRNAs (2):
- hsa-miR-148b-3p
- hsa-miR-122-5p
